Organism: Homo sapiens
Source: Harmonizome dataset GO Biological Process Annotations 2023
Set type: biological process
Association: gene-biological process associations from curated gene annotations
Measurement: association by literature curation

Genes (53):
ALOX12B PLA2G4A CYP2S1 CYP1B1 DAGLA PYCARD GPX1 ABHD6 GPX4 CPA1 CYP4F3 CYP4F22 ALOX5 DAGLB CYP2C8 CYP4A22 FAAH2 CYP4F8 EPHX1 CASP1 ALOX12 CYP2J2 ALOX15B MGLL CYP4F11
AWAT1 MAPKAPK2 GGT1 HPGD PLA2G4B PLA2G10 FADS1 ABCC1 CYP4A11 DPEP2 PLA2G4C ALOX15 CYP2C9 NLRC4 CYP4F2 CYP4F12 CYP4Z1 ABCC10 PNPLA8 CYP2D7 ALOXE3 ABHD12 LTC4S PTGIS PTGR1
TBXAS1 FAAH NAIP

Set: icosanoid metabolic process
The chemical reactions and pathways involving icosanoids, any of a group of C20 polyunsaturated fatty acids. (Gene Ontology, GO_0006690)
Link: http://amigo.geneontology.org/amigo/term/GO_0006690
